Organism: Nakaseomyces glabratus CBS 138
Source: Gene Ontology annotations
Aspect: biological process
Evidence codes: IEA electronic annotation

Genes annotated directly (1):
- CAGL0H04697g: acts upstream of or within, IEA

Further genes annotated to more specific terms (2):
CAGL0B04037g, CAGL0D05478g

GO term: regulation of DNA-templated transcription elongation
Any process that modulates the frequency, rate or extent of transcription elongation, the extension of an RNA molecule after transcription initiation and promoter clearance by the addition of ribonucleotides catalyzed by a DNA-dependent RNA polymerase.
Identifier: GO:0032784
Synonyms: regulation of DNA-dependent transcription, elongation; regulation of DNA-templated transcription, elongation; regulation of transcription elongation, DNA-dependent
Parent terms: is a regulation of DNA-templated transcription
Regulates: regulates DNA-templated transcription elongation
Child terms with annotated genes: positive regulation of DNA-templated transcription, elongation (2); regulation of transcription elongation by RNA polymerase II (2)
